# all-trans-retinol dehydrogenase (NAD+) activity

Organism: Drosophila melanogaster
Source: Gene Ontology annotations
Aspect: molecular function
Evidence codes: IDA direct assay; IEA electronic annotation; IMP mutant phenotype; ISS sequence or structural similarity

Catalysis of the reaction: all-trans-retinol--[retinol-binding protein] + NAD+ = all-trans-retinal--[retinol-binding protein] + H+ + NADH. Recognizes the substrate both in free form and when bound to cellular-retinol-binding-protein (CRBP1), but has higher affinity for the bound form.

Genes annotated directly (4):
- CG15629 (uncharacterized protein): enables, ISS
- CG9265 (uncharacterized protein): enables, ISS
- Pdh (Photoreceptor dehydrogenase): enables, IMP PMID:20045325; IDA PMID:27809489
- rdhB (retinol dehydrogenase B): enables, IEA

Identifier: GO:0004745
Parent terms: is a alcohol dehydrogenase (NAD+) activity
